TG(22:4(7Z,10Z,13Z,16Z)/18:1(9Z)/18:4(6Z,9Z,12Z,15Z))
Homo sapiens, Harmonizome dataset HMDB Metabolites of Enzymes

Link: http://www.hmdb.ca/metabolites/HMDB54733
Set type: metabolite
Association: protein-metabolite associations by manual literature curation
Measurement: association by literature curation

Genes (34):
LIPA, LIPG, LIPE, MOGAT3, LIPF, CEL, MTTP, CETP, APOA5, SLC27A1, PNPLA3, APOE, PLB1, APOC3, PNLIP, CPT1A, CES1, LIPC, PNLIPRP1, APOA1, MOGAT1, APOA4, P4HB, APOB, LPL,
PNLIPRP2, PNPLA4, MGLL, CD36, CPT2, MOGAT2, DGAT2, CPT1B, DGAT1
